Organism: Homo sapiens
Source: Harmonizome dataset NURSA Protein Complexes
Set type: protein complex
Association: protein-protein complex associations by identification of protein in complex recovered using IP-MS
Measurement: protein complex by immuno-precipitation followed by mass spectrometry

Genes (357):
AARS1, ABI1, ABI2, ACLY, ACTA1, ACTB, ACTC1, ACTG1, ACTG2, ACTL6A, ACTN4, AHCTF1, AHCY, AHNAK, ALDOA, ANP32B, ANXA1, ANXA5, APRT, ARHGEF2, ARMC7, ATF7IP, BLVRB, BRK1, CACYBP,
CALR, CAMK2B, CAMK2D, CAMK2G, CASKIN2, CCAR2, CCT2, CCT3, CCT4, CCT5, CCT6A, CCT7, CCT8, CFL1, CKB, CLASP1, CLIC1, CNOT1, CPS1, CPSF1, CPSF2, CPSF3, CPSF4, CSE1L, CSTA,
CSTF2, CSTF2T, CYFIP1, CYFIP2, DCD, DDX17, DDX39A, DDX3Y, DDX46, DDX5, DIDO1, DNAJC7, DNAJC8, DSG1, DSP, DUT, ECPAS, EEF1A1, EEF1A2, EEF1B2P3, EEF1G, EEF2, EIF3B, EIF3F, EIF3G,
EIF4A1, EIF4A2, EIF4A3, EIF4B, EML1, EML4, EML5, ENO1, ENO3, EPDR1, EPRS1, EXOSC2, FASN, FH, FHL3, FIP1L1, FKBP4, FLG, FLNA, FSCN1, FUBP1, G3BP1, GANAB, GAPDH, GPI,
GSTP1, GTF2I, GTF3C2, HARS1, HCFC1, HDAC1, HINT1, HK2, HNRNPA1, HNRNPC, HNRNPF, HNRNPH2, HNRNPK, HNRNPR, HNRNPU, HOOK2, HRNR, HSD17B4, HSP90AA1, HSP90AB1, HSP90B1, HSPA1A, HSPA1B, HSPA1L, HSPA2,
HSPA4, HSPA5, HSPA6, HSPA8, HSPB1, HSPD1, HSPH1, HYOU1, IARS1, IGFBP3, IPO5, IPO7, IQGAP1, KARS1, KCTD20, KHDRBS1, KHSRP, KLRC4, KPNA2, KPNB1, KYNU, LARS1, LDHA, LDHB, LMNA,
LMNB1, LRRFIP1, MAD1L1, MAGT1, MAP4K4, MAPRE1, MARS1, MAT2A, MATR3, MCM2, MCM3, MCM4, MCM6, MCM7, MDC1, MED1, MED16, MED24, MED29, MED30, MED4, MEF2D, MINK1, MPHOSPH9, MPRIP,
MRE11, MSN, NAA50, NACA, NAP1L1, NASP, NAT10, NBN, NCKAP1, NCKAP1L, NDRG1, NES, NFIA, NFIC, NHS, NHSL1, NHSL3, NME1, NME2, NPM1, NUCLEOLIN, NUDC, NUDT21, NUDT5, NUMA1,
OTUB1, P4HA1, P4HB, PARP1, PCBP1, PCBP2, PCBP3, PCMT1, PDCD6IP, PDIA3, PDIA6, PEBP1, PFAS, PFKFB3, PFN1, PGAM1, PGD, PGK1, PGM1, PHGDH, PKD2L2, PKM, PLIN3, POLDIP3, PPIA,
PPP1R12A, PPP1R12C, PRC1, PRDX1, PRDX2, PRDX4, PRDX5, PRDX6, PRKCSH, PRMT1, PSAT1, PSMA7, PSMA8, PSMB1, PSMB2, PSMB3, PSMB4, PSMB5, PSMC2, PSMC3, PSMC5, PSMD11, PSMD2, PSMD3, PSME1,
PSME2, PSME3, PTBP1, PTMA, PUF60, RAB14, RAD50, RAN, RBBP4, RBM25, RBP7, RFC2, RFC3, RFC4, RFC5, RIF1, RPL11, RPL19, RPL6, RPL7A, RPL8, RPLP0, RPS14, RPS2, RPS27A,
RPS3, RPS4X, RPS8, RUVBL1, RUVBL2, S100A6, SCYL2, SEC14L2, SEPTIN2, SEPTIN9, SERPINB4, SERPINB5, SET, SFN, SNRPA, SNRPD3, SOD1, ST13, STIP1, STK3, STK4, STMN1, SYMPK, SYNPO2, TAGLN2,
TANC2, TARDBP, TARS1, TCOF1, TCP1, TDRD6, TFG, TKT, TNPO2, TOP2A, TOP2B, TPI1, TPM3, TRA2B, TRIM28, TRIOBP, TRIP13, TTN, TUBA1B, TUBA1C, TUBA3E, TUBA4A, TUBB, TUBB2A, TUBB3,
TUBB4B, TUBB6, TUBB7P, TUBG1, TUBG2, TUBGCP2, TUBGCP3, U2AF1, UACA, UBA1, UBA52, UBE2N, UGT1A3, USP11, USP15, USP4, VARS1, VCP, VIM, VPS8, WASF1, WASF2, WDR33, WTAP, XRCC6,
YBX1, YWHAB, YWHAE, YWHAG, YWHAH, YWHAQ, YWHAZ

Gene list: BL2194 (USP4)
